Organism: Rattus norvegicus
Source: Alliance of Genome Resources disease annotations
Evidence codes: IEA electronic annotation

Associated genes (1):
- Tnfrsf11a (TNF receptor superfamily member 11A): implicated via orthology, IEA based on TNFRSF11A (Hsa)

Disease: familial expansile osteolysis
A bone remodeling disease characterized by increased bone remodeling with osteolytic lesions mainly affecting the appendicular skeleton, bone pain, pathological fractures, childhood onset of conductive hearing loss, and premature tooth loss that has material basis in heterozygous mutation in the TNFRSF11A gene on chromosome 18q21.33.
Identifier: DOID:0111542
Synonyms: EOF; FEO; HEPOD; hereditary expansile polyostotic osteolytic dysplasia; McCabe disease
Parent terms: is a autosomal dominant disease; is a Osteolysis
